Organism: Drosophila melanogaster
Source: Alliance of Genome Resources curated wild-type expression

Genes expressed here (7):
- TrpA1 (Transient receptor potential cation channel A1): (adult stage, immunohistochemistry) PMID:26726767
- dsx (doublesex): (adult stage, in situ reporter) PMID:20454565
- Lkr (Leucokinin receptor): (adult stage, in situ reporter) PMID:30457986
- DptA (Diptericin A): (adult stage, in situ reporter) PMID:23378635
- CecA1 (Cecropin A1): (adult stage, in situ reporter) PMID:24010524
- Mvl (Malvolio): (adult stage, immunohistochemistry) PMID:16651563
- ptc (patched): (adult stage, in situ reporter) PMID:27229474

Further genes annotated to more specific terms (3):
pHCl-2, SecCl, SLC5A11

Structure: adult anterior midgut
Broad subdivision of the midgut. This is the anteriormost of the three traditional sections (anterior, middle and posterior) and has a neutral pH.
Identifier: FBbt:00047154
Parent terms: is a adult midgut region
Child terms with annotated genes: adult anterior midgut epithelium (1); adult midgut region R1 (2); adult midgut region R2 (2)
